Organism: Nakaseomyces glabratus CBS 138
Source: Gene Ontology annotations
Aspect: molecular function
Evidence codes: IEA electronic annotation

Genes annotated directly (1):
- CAGL0M11484g: enables, IEA

GO term: 3-phosphoshikimate 1-carboxyvinyltransferase activity
Catalysis of the reaction: 3-phosphoshikimate + phosphoenolpyruvate = 5-O-(1-carboxyvinyl)-3-phosphoshikimate + phosphate.
Identifier: GO:0003866
Parent terms: is a transferase activity, transferring alkyl or aryl (other than methyl) groups
